# negative regulation of proteasomal protein catabolic process

Organism: Bos taurus
Source: Gene Ontology annotations
Aspect: biological process
Evidence codes: IBA biological aspect of ancestor; IDA direct assay; IEA electronic annotation; ISS sequence or structural similarity

Any process that stops, prevents or reduces the frequency, rate or extent of proteasomal protein catabolic process.

Genes annotated directly (6):
- MARCHF7 (membrane associated ring-CH-type finger 7): involved in, IEA
- ALAD (aminolevulinate dehydratase): involved in, IDA (occurs in liver) PMID:8175643; IEA
- PRKCG (protein kinase C gamma): involved in, ISS
- GABARAPL2 (GABA type A receptor associated protein like 2): involved in, IEA
- OPHN1 (oligophrenin 1): involved in, IBA
- PSMF1 (proteasome inhibitor subunit 1): involved in, ISS; IBA; IEA

Further genes annotated to more specific terms (32):
A0A3Q1LVG5, BAG5, BAG6, CAMLG, CBX4, CSNK2A2, CSNK2B, DDRGK1, FHIT, GIPC1, HSP90AB1, KAT2A, MAP1A, N4BP1, NOP53, OGT, RPL11, RYBP, SGTA, STYX, SVIP, TAF9, TRIM39, TTC36, UBXN1,
UBXN2A, UCHL5, USP14, USP25, USP38, USP5, WAC

Identifier: GO:1901799
Synonyms: down regulation of proteasomal protein catabolic process; down regulation of proteasome-mediated protein catabolic process; down regulation of proteasome-mediated protein catabolism; down-regulation of proteasomal protein catabolic process; down-regulation of proteasome-mediated protein catabolic process; down-regulation of proteasome-mediated protein catabolism
Parent terms: is a negative regulation of protein catabolic process; is a regulation of proteasomal protein catabolic process
Regulates: negatively regulates proteasomal protein catabolic process
Child terms with annotated genes: negative regulation of proteasomal ubiquitin-dependent protein catabolic process (26); negative regulation of ERAD pathway (7)
